GO term: cis-trans isomerase activity
Species: Bos taurus
Database: Gene Ontology annotations
Description: Catalysis of a reaction that interconverts cis and trans isomers. Atoms or groups are termed cis or trans to one another when they lie respectively on the same or on opposite sides of a reference plane identifiable as common among stereoisomers.
Identifier: GO:0016859
Parent terms: is a isomerase activity
Child terms with annotated genes: peptidyl-prolyl cis-trans isomerase activity (44); maleylacetoacetate isomerase activity (1); retinol isomerase activity (2)
Aspect: molecular function
Evidence codes: ISS sequence or structural similarity

Genes annotated directly (2):
- DEGS1 (delta 4-desaturase, sphingolipid 1): enables, ISS
- PIN1 (peptidylprolyl cis/trans isomerase, NIMA-interacting 1): enables, ISS

Further genes annotated to more specific terms (45):
PPIL6 PPIL3 PPIF FKBP8 FKBP1B FKBP5 FKBP3 A0ABI0NKM5 PPIG PPIA A0ABI0NMT7 PIN4 PPIB A0A3Q1LJJ1 AIPL1 PPWD1 LOC613401 FKBP2 GSTZ1 FKBP10 PPIL2 RPE65 F1MNW5 PPIH LOC526524
AIP FKBP9 CWC27 PPIC FKBP4 NKTR FKBP15 RANBP2 FKBP11 LOC786614 PPID FKBP6 PPIL1 PTPA PPIE FKBP1A PPIL4 FKBP14 LOC112445968 FKBP7
